# protein tyrosine kinase activity

Organism: Homo sapiens
Source: miEAA, miRPathDB GO Molecular function mature

microRNAs (22):
- hsa-miR-1-5p
- hsa-miR-125a-5p
- hsa-miR-125b-1-3p
- hsa-miR-128-3p
- hsa-miR-133b
- hsa-miR-139-5p
- hsa-miR-145-5p
- hsa-miR-152-3p
- hsa-miR-15a-5p
- hsa-miR-195-5p
- hsa-miR-198
- hsa-miR-200c-3p
- hsa-miR-203a-3p
- hsa-miR-210-3p
- hsa-miR-22-3p
- hsa-miR-29b-3p
- hsa-miR-34a-5p
- hsa-miR-34c-5p
- hsa-miR-454-5p
- hsa-miR-519a-3p
- hsa-miR-8077
- hsa-miR-9-5p
